Relations of Homo sapiens TMIGD1 in curated interaction databases, through Pathway Commons

TMIGD1 interacts with PLEC (IntAct/BioGRID) [PMID 30021884]; SCRIB (IntAct) [PMID 24550280].